Gene set: PMC6196440-12964 2018 284 MOESM2 ESM.xlsx-DEGs Up-Gene Symbol
Species: Homo sapiens
Database: Enrichr library Rummagene signatures
Study: PMC6196440
Set type: gene sets mined from supplementary tables of open-access papers
Resource: https://rummagene.com/

Labelled up (1683):
ABCB4, ABCG1, ABHD15, ABI3, ABRACL, ABTB3, ACHE, ACOT4, ACOXL, ACP2, ACP3, ACP5, ACSL6, ACSM3, ACSS1, ACY3, ADA, ADAM12, ADAM19, ADAM28, ADAM8, ADAMDEC1, ADCY7, ADD2, ADGRG2,
ADGRG5, ADGRV1, ADH1A, ADH1B, ADH1C, ADO, ADRA2B, ADRB3, AFF3, AGFG2, AGMAT, AHSP, AICDA, AIM2, AKR1A1, ALDH1L1, ALOX15B, ALOX5, ALOX5AP, ALPK2, ALPL, ALX1, AMN, AMOT, AMPD1,
AMPD3, ANGPTL6, ANKH, ANKRD22, ANKRD44, ANKRD55, ANO9, ANTKMT, AP1G2, AP1S3, APBA3, APBB1IP, APOBEC3B, APOBEC3D, APOBEC3F, APOBEC3G, APOBEC3H, APOC1, APOC2, APOC3, APOE, APRT, AQP12A, AQP12B, AQP3,
AQP5, ARHGAP25, ARHGAP26, ARHGAP30, ARHGAP45, ARHGAP8, ARHGAP9, ARHGEF11, ARHGEF18, ARID3A, ARL4C, ARL8A, ARMH1, ARRDC5, ARSA, ASB14, ASB16, ASCL2, ASPHD2, ASZ1, ATM, ATP1A4, ATP1B1, ATP6V0A4, ATP6V0E2,
AURKA, AURKB, AXDND1, B3GNT3, BACH2, BAIAP2L1, BAIAP3, BAK1, BANK1, BASP1, BATF, BATF2, BCAS1, BCL11A, BCL11B, BCL2A1, BCL2L14, BDH1, BEND4, BEX1, BEX2, BFSP2, BHLHE41, BICDL2, BID,
BIK, BIN1, BIN2, BIRC3, BIRC5, BLK, BLM, BLNK, BMF, BMP2K, BMP7, BOLL, BORCS8-MEF2B, BRI3BP, BRSK2, BSPRY, BTK, BTLA, BUB1B, C1GALT1, C1QA, C1QB, C1QC, C2, C3AR1,
C4A, C4B, C4B_2, CA2, CA8, CABLES2, CACNA1A, CACNA1I, CADM3, CALHM6, CALML3, CALML5, CAMK1D, CAMK4, CAMP, CAMSAP3, CAPG, CAPN12, CAPN6, CARD11, CARD14, CARD9, CASP8, CASQ2, CBS,
CCDC167, CCDC177, CCDC27, CCDC69, CCDC88B, CCDC88C, CCL15, CCL17, CCL18, CCL19, CCL2, CCL21, CCL23, CCL28, CCL3, CCL3L1, CCL3L3, CCL4, CCL4L1, CCL4L2, CCL5, CCM2, CCNB2, CCNE1, CCNF,
CCR1, CCR10, CCR2, CCR5, CCR6, CCR7, CD14, CD180, CD19, CD2, CD207, CD22, CD24, CD244, CD247, CD27, CD28, CD300A, CD300LD, CD300LF, CD300LG, CD33, CD37, CD38, CD3D,
CD3E, CD3G, CD4, CD40, CD48, CD5, CD52, CD53, CD68, CD7, CD70, CD72, CD74, CD79A, CD79B, CD82, CD84, CD86, CD8A, CD8B, CD8B2, CD96, CDC20, CDC25B, CDC42SE2,
CDC45, CDCA3, CDCA5, CDCA7, CDCA7L, CDCA8, CDCP1, CDH1, CDKL2, CDS1, CDV3, CEACAM1, CEACAM21, CEACAM5, CEACAM6, CEACAM7, CEBPA, CEL, CELA1, CELF2, CENPA, CENPM, CENPW, CERS4, CES5A,
CFAP119, CFAP299, CFP, CGB1, CGB2, CGB3, CGB5, CGB7, CGB8, CHAF1A, CHCHD7, CHDH, CHEK1, CHGB, CHI3L1, CHIA, CHIT1, CHMP4C, CHRNA1, CHRNA3, CHRNA6, CHST2, CHST4, CHST9, CIAO2A,
CIBAR2, CIDEC, CIITA, CILP, CISH, CKS2, CLCN1, CLCN5, CLDN3, CLDN4, CLDN7, CLEC10A, CLEC2D, CLIC6, CLPTM1L, CLVS1, CMTM7, CNN2, CNR2, COCH, COL15A1, COL17A1, COL22A1, COL28A1, COL6A6,
COL9A2, COL9A3, COLGALT2, CORO1A, CORO2A, COTL1, COX10, COX19, CPA5, CPNE5, CPNE7, CR1, CR1L, CR2, CRACR2B, CRISP2, CRISP3, CRTAM, CRYBA1, CSF2RA, CSK, CSN3, CSNK2A2, CST3, CST5,
CST7, CSTA, CTLA4, CTSB, CTSC, CTSH, CTSS, CTSW, CUL1, CXCL14, CXCL17, CXCR3, CXCR4, CXCR5, CXCR6, CYB561A3, CYBA, CYBB, CYBC1, CYFIP2, CYP27A1, CYP27B1, CYP2C18, CYP2J2, CYTH1,
CYTH4, CYTIP, DAPP1, DBI, DBP, DCC, DDX50, DEF6, DEF8, DEFB103A, DEFB103B, DEGS2, DENND2D, DERL1, DERL3, DGAT2, DGKD, DHRS13, DHRS7, DHRS9, DKK2, DKK4, DLK1, DMBT1, DMRTC1,
DMRTC1B, DNAAF10, DNAJB1, DNAJC4, DNAJC5B, DNASE1L1, DNM3, DNMT1, DNPH1, DOCK2, DOCK7, DOCK8, DOK2, DOK3, DPEP2, DPP4, DPP6, DPYS, DSC2, DSCAML1, DSP, DTNB, DTX1, DTX4, DUOX1,
DUS2, DUSP2, DUSP4, E2F1, E2F2, E2F5, EAF2, EBI3, EDARADD, EDDM3A, EDDM3B, EDN3, EDNRB, EDRF1, EEIG1, EFCAB5, EHMT1, EIF3C, EIF3CL, ELAPOR1, ELF3, ELF5, ELL3, EMILIN2, EN2,
ENTPD6, EOMES, EPB41, EPB41L3, EPB41L4B, EPCAM, EPHA1, EPHB6, EPHX2, EPN3, EPS8L2, EPSTI1, ERAP1, ERBB3, ERMN, ESCO2, ESPL1, ESPNL, ESRP1, ESRRG, ETS1, EVI2A, EVI2B, EVL, EXOC3L4,
EZH2, EZR, F5, FAH, FAM110A, FAM117A, FAM151A, FAM167A, FAM171A1, FAM174B, FAM184A, FAM20A, FAM217A, FAM241B, FAM3B, FAM3D, FAM53B, FAM78A, FANCA, FANCD2, FBP1, FBXO16, FBXO2, FBXO41, FBXO6,
FBXW7, FCAMR, FCER1A, FCER2, FCGR2A, FCGR2B, FCGR2C, FCHO1, FCMR, FCRL1, FCRL2, FCRL3, FCRL5, FCRLA, FCRLB, FERMT3, FFAR3, FGD2, FGD3, FGF1, FGFR2, FGL1, FHIT, FKBP11, FLT3,
FLVCR2, FMNL1, FMO1, FMO4, FMO5, FOLH1, FOLH1B, FOLR1, FOLR2, FOLR3, FOXA1, FOXA3, FOXQ1, FPR2, FPR3, FRAT1, FRAT2, FRMD4B, FSD1, FUCA1, FUT2, FUT2BP, FUT7, FXYD3, FYB1,
FYB2, FZD3, G0S2, GABBR2, GAL3ST1, GALNT14, GALNT16, GALNT6, GAPT, GAS7, GAST, GATA3, GATM, GBP5, GCNT3, GCSAM, GDPD2, GFI1, GGA2, GGT1, GGT2P, GGT3P, GGT6, GGTLC1, GGTLC2,
GGTLC3, GHRL, GINS1, GINS2, GINS4, GJB2, GJB3, GJB5, GK5, GLDC, GLRX3, GLUL, GM2A, GMFG, GMIP, GNA15, GNG4, GNG7, GNGT2, GP1BA, GPA33, GPNMB, GPR132, GPR160, GPR171,
GPR174, GPR18, GPR183, GPR19, GPR39, GPR42, GPR55, GPR65, GPSM3, GRAP, GRAPL, GRB7, GRHL1, GRIA4, GRIP1, GRK3, GRK6, GSTA1, GSTA2, GSTA3, GSTA5, GTSF1, GTSF1L, GYPC, GZMA,
GZMB, GZMH, GZMK, GZMM, H1-2, H1-5, H2AC21, H2AC25, H2AC4, H2AC8, H2AX, H2BC11, H2BC13, H2BC18, H2BC5, H3C13, H3C14, H3C15, H3C2, H4C1, H4C11, H4C12, H4C13, H4C14, H4C15,
H4C16, H4C2, H4C3, H4C4, H4C5, H4C6, H4C8, H4C9, HASPIN, HAUS8, HAVCR2, HCAR2, HCAR3, HCK, HCLS1, HCST, HDHD3, HECTD4, HHATL, HIPK2, HJURP, HK3, HLA-DMA, HLA-DMB, HLA-DOA,
HLA-DOB, HLA-DQB1, HLA-DQB2, HLA-DRA, HM13, HMGA1, HMGCS2, HOMER2, HOOK1, HOPX, HOXA1, HOXC4, HOXD9, HP, HPCAL4, HPR, HPSE, HS3ST3A1, HSD17B2, HSF5, HSH2D, HSPA9, HTR1A, HTR3A, HTRA4,
HVCN1, HYCC1, ICA1, ICOS, ICOSLG, IDH2, IDO1, IFI30, IFITM1, IFITM3, IGDCC4, IGF2BP1, IGFLR1, IGSF1, IGSF11, IGSF6, IKBKE, IKZF1, IKZF2, IKZF3, IL10, IL10RA, IL12RB1, IL16, IL17RA,
IL1R2, IL21, IL21R, IL2RA, IL2RB, IL2RG, IL36RN, IL4I1, IL4R, IL5RA, IL6R, IL7R, ILDR1, INPP5D, IPCEF1, IQGAP2, IRAG2, IRF1, IRF5, IRF7, IRF8, ISG20, ITGA4, ITGAD, ITGAL,
ITGAM, ITGAX, ITGB2, ITGB7, ITK, ITM2A, ITM2C, ITPRIPL1, IZUMO4, JAK3, JAKMIP1, JAML, JCHAIN, JDP2, JMJD7, JPT1, JSRP1, KCNE3, KCNG1, KCNJ1, KCNJ10, KCNK10, KCNK12, KCNK13, KCNK6,
KCNN4, KCNQ1, KCTD14, KDF1, KDM2B, KEL, KIAA0753, KIF19, KIF21A, KIF21B, KIF2C, KIF5C, KIFC1, KIRREL3, KLHL14, KLHL6, KLK1, KLK10, KLRB1, KLRC4-KLRK1, KLRD1, KLRK1, KMO, KREMEN1, KRT14,
KRT15, KRT19, KRT23, KRT5, KRT6A, KRT6B, KRT6C, KRT7, KRTAP15-1, KRTAP5-4, KRTCAP3, LAG3, LAIR1, LAIR2, LAMP3, LAMP5, LAMTOR1, LAPTM5, LARGE2, LAT, LAX1, LCK, LCN2, LCP1, LCP2,
LCT, LDLRAP1, LEF1, LFNG, LGALS2, LGALS9, LGALS9B, LGALS9C, LGMN, LHB, LHFPL1, LIG1, LILRA1, LILRA2, LILRA3, LILRA4, LILRA6, LILRB1, LILRB2, LILRB5, LIMD1, LIMD2, LIME1, LIMK1, LINGO3,
LLGL2, LMNB1, LMNTD2, LMO4, LPAR1, LPAR2, LPAR5, LPO, LPXN, LRG1, LRRC2, LRRC24, LRRC25, LRRC26, LRRC61, LRRC8D, LRRC8E, LRRK1, LRRK2, LSAMP, LSM6, LSP1, LSR, LTA, LTB,
LTBP4, LTF, LY6G6C, LY86, LY9, LYN, LYZ, LZTS1, MAB21L4, MACROD2, MAD1L1, MAJIN, MAL, MAN2B1, MAP3K1, MAP3K14, MAP3K9, MAP4K1, MAP4K2, MAPK13, MARCHF3, MARCKSL1, MARCO, MARK2, MARVELD3,
MAST1, MAST3, MATK, MB, MBP, MCF2L, MCM4, MCM5, MCOLN2, MCRIP2, MCTS2, MCUB, MDFIC, MED18, MEF2B, MEI1, MEIOC, MESP1, MFNG, MFSD2B, MFSD6L, MIA, MICA, MICB, MILR1,
MINDY4B, MKI67, MLPH, MMP10, MMP12, MMP25, MMP3, MMP7, MMP9, MNDA, MOB1A, MOB3A, MOXD1, MPDU1, MPEG1, MPV17L2, MRPL23, MRPS27, MS4A1, MS4A4A, MS4A4E, MS4A6A, MS4A6E, MSLN, MSMB,
MSX2, MTF1, MTMR1, MUC15, MUC16, MUCL3, MXD3, MYB, MYBL2, MYCL, MYCLP1, MYH14, MYH3, MYH7B, MYO1F, MYO1G, NAALADL2, NAGK, NAPSA, NAT1, NAT2, NCAM1, NCAPD2, NCAPH, NCF2,
NCF4, NCKAP1L, NCKIPSD, NCMAP, NDE1, NDUFA2, NDUFAF8, NDUFC1, NECTIN4, NEDD4L, NEIL1, NEK8, NELL2, NETO1, NFAM1, NFKBIE, NHERF1, NIBAN3, NIN, NIPAL4, NKG7, NKX1-2, NKX2-2, NKX2-4, NKX2-5,
NLGN4X, NLGN4Y, NLRC3, NLRC5, NLRP14, NLRP2, NLRP4, NLRP7, NMS, NMU, NOS2, NPHS1, NPL, NPPC, NRG2, NRTN, NTM, NUGGC, NUP210, NXPE3, OAS1, OCM, OCM2, ODAM, OOSP1,
OR10H1, OR10H2, OR10H5, OR11H6, OR13A1, OR1M1, OR4B1, OR4D2, OR4D6, OR5AN1, OR6C70, OR6P1, OR8B8, OR8U3, ORAI1, ORAI2, ORC6, ORM1, ORM2, ORMDL3, OTP, OTUB2, OVOL1, OVOL2, P2RX4,
P2RX5, P2RX7, P2RY10, P2RY6, PABPC1, PABPC3, PACSIN1, PADI2, PAFAH1B3, PAG1, PAIP2B, PAK1, PANX2, PAPLN, PARVG, PASK, PATL2, PATZ1, PAX6, PBX4, PCBP3, PCDHGC3, PCED1B, PCK2, PCNX2,
PDCD1, PDE3B, PDE6B, PDE6G, PDE7A, PDIA3, PDPN, PDZK1IP1, PEBP4, PGBD5, PIAS2, PIF1, PIGR, PIK3AP1, PIK3CD, PIK3CG, PIK3IP1, PIK3R5, PIM2, PIP, PIP4K2A, PIP5K1B, PITPNC1, PKD2L1, PKHD1L1,
PKMYT1, PKP2, PLA1A, PLA2G2A, PLA2G2D, PLA2G7, PLAAT1, PLAC8L1, PLAG1, PLCB2, PLD4, PLD6, PLEK, PLEKHF1, PLEKHO1, PLEKHS1, PLIN5, PLPP2, PLPP5, PM20D1, PNKD, PNOC, POLD4, POLDIP2, POMC,
PON3, POU2AF1, POU2F2, POU4F1, PPFIBP2, PPIF, PPM1K, PPP1CA, PPP1R12B, PPP1R1A, PPP1R1B, PPP1R7, PPP2R2C, PPP6R1, PRADC1, PRB1, PRB2, PRB3, PRB4, PRDM15, PREX1, PRF1, PRH1, PRH2, PRKCB,
PRKCD, PRKCQ, PROC, PROM2, PRPF19, PRR13, PRR15L, PRR23A, PRR23B, PRR23C, PRR27, PRRG4, PRSS16, PRSS8, PSD4, PSG1, PSG3, PSG4, PSG6, PSG7, PSG8, PSG9, PSMA8, PSMB10, PSMB9,
PSME2, PSME4, PSTPIP1, PTAFR, PTCRA, PTGDS, PTPN18, PTPN22, PTPN6, PTPN7, PTPRCAP, PTPRF, PTPRJ, PTPRN2, PTPRO, PTTG1, PTTG2, PTTG3P, PYCARD, PYHIN1, QPCT, QRFPR, RAB11FIP1, RAB11FIP4, RAB20,
RAB25, RAB33A, RAB37, RAB42, RAB4B, RAC2, RAD51, RAD51B, RALGDS, RALGPS2, RAMP3, RANBP2, RAP1GAP, RAPGEF6, RARRES1, RASAL1, RASAL3, RASEF, RASGEF1A, RASGRP1, RASSF2, RASSF4, RASSF5, RASSF6, RBBP8NL,
RBM33, RBM38, RBM47, RBP1, RC3H1, RCC1, RCC2, RCSD1, REG4, RELB, RGS10, RGS13, RGS14, RGS19, RGS9, RHBDF2, RHCG, RHOBTB2, RHOF, RHOH, RHPN2, RHPN2P1, RIMBP3, RIMBP3B, RIMBP3C,
RINL, RIPOR2, RLN1, RLN2, RNASE6, RNASET2, RNF125, RNF157, RNF44, RNFT2, ROPN1, ROPN1B, RORC, RPL36, RPL9, RPS6KA1, RPSA, RPSA2, RRAGD, RRM2, RTKN2, RTL8A, RTL8B, RTL8C, RTN4IP1,
RUBCNL, RUNX2, RUNX3, S100A14, S100A9, S1PR2, S1PR4, SAA1, SAA2, SAA4, SACK1H, SAMD3, SAMSN1, SAPCD2, SARDH, SASH3, SATB1, SBK1, SCARB1, SCGB2A1, SCGB2A2, SCIMP, SCML4, SCNN1A, SCT,
SDC1, SDCBP, SDK2, SDR16C5, SEC11C, SEC23B, SEC24A, SEL1L3, SELENOI, SELL, SELP, SELPLG, SEMA4A, SEMA4D, SEPTIN1, SERINC2, SERINC5, SERPINA1, SERPINA3, SERPINA5, SERPINA9, SERPINB1, SERPINB9, SFI1, SFRP1,
SFTA2, SFXN1, SGPL1, SH2B2, SH2D1A, SH3TC1, SH3TC2, SHANK2, SHISAL2A, SHMT1, SHMT2, SIDT1, SIGIRR, SIGLEC10, SIGLEC11, SIGLEC14, SIGLEC15, SIGLEC16, SIGLEC5, SIGLEC6, SIPA1, SIRPA, SIRPB1, SIRPG, SIT1,
SIX3, SKA1, SKA3, SKAP1, SLA, SLA2, SLAMF1, SLAMF6, SLAMF7, SLAMF8, SLC12A8, SLC13A2, SLC14A1, SLC15A2, SLC15A3, SLC16A10, SLC16A9, SLC17A9, SLC19A1, SLC1A5, SLC22A23, SLC24A4, SLC25A19, SLC25A45, SLC25A53,
SLC27A2, SLC2A5, SLC2A6, SLC30A1, SLC31A2, SLC34A1, SLC34A2, SLC35F3, SLC38A1, SLC38A10, SLC38A5, SLC39A4, SLC39A5, SLC39A8, SLC44A4, SLC4A11, SLC4A8, SLC52A3, SLC5A1, SLC5A5, SLC5A8, SLC6A14, SLC6A20, SLC7A3, SLC7A7,
SLC9A9, SLCO1C1, SLPI, SMAGP, SMAP2, SMCO4, SMCR8, SMPD3, SMPDL3B, SMR3B, SNAI3, SNN, SNX20, SNX21, SNX22, SNX29, SNX29P2, SNX5, SNX8, SOCS1, SORL1, SOSTDC1, SOWAHD, SOX10, SP110,
SP140, SP140L, SP5, SPACDR, SPAG16, SPAG4, SPAG5, SPCS2, SPDEF, SPG7, SPI1, SPIB, SPIC, SPINK2, SPINT1, SPINT2, SPNS3, SPOCK2, SPR, SPTBN2, SREBF1, SSR4, ST14, ST3GAL1, ST3GAL5,
ST6GAL1, ST8SIA4, STAP2, STAR, STARD10, STARD5, STAT1, STAT4, STEAP3, STK10, STK17B, STK26, STK39, STK4, STMN1, STXBP2, STXBP6, STYXL1, SULT1A1, SULT1A2, SULT1A3, SULT1A4, SULT2B1, SUSD3, SUSD4,
SYK, SYNGR3, SYNRG, SYT7, SYTL1, SYTL3, SYVN1, TACC3, TACSTD2, TAFA3, TAGAP, TAPBPL, TAS2R4, TASL, TASOR2, TBC1D22A, TBC1D7, TBX21, TBXAS1, TC2N, TCF7, TCL1A, TCL1B, TCP11, TDO2,
TDP1, TENT5C, TEP1, TESC, TESPA1, TF, TFAP2C, TFEB, TFEC, THBS4, THEMIS, THEMIS2, THNSL2, THSD7B, TIAM1, TIFAB, TIGIT, TIMD4, TIMELESS, TIPE2, TIPRL, TJP3, TK1, TLCD1, TLR2,
TLR6, TLR7, TLR8, TLR9, TLX2, TM7SF2, TMC6, TMC8, TMEM102, TMEM106B, TMEM125, TMEM131L, TMEM154, TMEM156, TMEM163, TMEM165, TMEM176A, TMEM176B, TMEM200C, TMEM213, TMEM229B, TMEM231, TMEM243, TMEM250, TMEM268,
TMEM37, TMEM61, TMEM63A, TMEM71, TMPRSS11F, TMPRSS13, TMPRSS2, TMPRSS3, TNF, TNFAIP2, TNFAIP8, TNFRSF13B, TNFRSF13C, TNFRSF14, TNFRSF17, TNFRSF8, TNFRSF9, TNFSF13, TNFSF4, TNFSF8, TNIK, TNNI2, TOR2A, TOR3A, TPD52,
TPD52L1, TPST2, TRABD, TRAF1, TRAF3, TRAF3IP3, TRAF4, TRANK1, TRAPPC6A, TRAT1, TREM2, TREML1, TREML2, TRIM14, TRIM29, TRIM36, TROAP, TRPV4, TRPV6, TSHR, TSPAN10, TSPAN13, TSPAN31, TSPAN32, TSPAN33,
TSPAN5, TTC22, TTC24, TTC39A, TTC39C, TTC9, TTYH3, TUBA4A, TUBB2B, TVP23A, TXK, TXNDC11, TYMP, TYROBP, UBASH3A, UBD, UBE2C, UBE2J1, UCP2, UGCG, UGT2B10, UGT2B11, UGT2B15, UGT2B17, UGT2B28,
UGT2B4, UGT2B7, UGT8, UMPS, UNC13D, UNC93B1, UNKL, VAMP8, VANGL2, VAV1, VDR, VGLL1, VPREB1, VPREB3, VRTN, VSIG1, VSTM2L, VTCN1, VWA5A, WDFY4, WFDC2, WFIKKN2, WIPF1, WNK1, WNT2,
WNT5A, WNT5B, WTAP, WWC1, XBP1, XCL1, XCL2, XDH, YAE1, YDJC, ZBP1, ZBTB24, ZBTB32, ZC3H12D, ZCCHC12, ZCCHC18, ZDHHC12, ZDHHC5, ZFAT, ZG16B, ZIC4, ZKSCAN7, ZNF296, ZNF585A, ZNF585B,
ZNF667, ZNF710, ZNF750, ZNF831, ZNF852, ZSCAN10, ZSCAN30, ZWINT
